Organism: Homo sapiens
Source: miEAA, GO Annotations indirect mature

microRNAs (95):
hsa-miR-4433b-3p, hsa-miR-17-5p, hsa-miR-5591-5p, hsa-miR-519b-3p, hsa-miR-488-3p, hsa-miR-92b-3p, hsa-miR-519c-3p, hsa-miR-3140-5p, hsa-miR-3657, hsa-miR-20b-5p, hsa-miR-3197, hsa-miR-7160-5p, hsa-miR-4649-3p, hsa-miR-382-5p, hsa-miR-526b-3p, hsa-miR-4329, hsa-miR-6804-3p, hsa-miR-6730-3p, hsa-miR-5690, hsa-miR-1233-5p, hsa-miR-3622a-3p, hsa-miR-155-5p, hsa-miR-505-3p, hsa-miR-2053, hsa-miR-4324,
hsa-miR-4699-5p, hsa-miR-1324, hsa-miR-6765-5p, hsa-miR-3622b-3p, hsa-miR-375-3p, hsa-miR-186-5p, hsa-miR-32-5p, hsa-miR-6090, hsa-miR-3160-3p, hsa-miR-106a-5p, hsa-miR-216a-5p, hsa-miR-548v, hsa-miR-628-5p, hsa-miR-144-3p, hsa-miR-548t-5p, hsa-miR-510-5p, hsa-miR-6827-5p, hsa-miR-193b-3p, hsa-miR-106b-5p, hsa-miR-4275, hsa-miR-6726-5p, hsa-miR-512-5p, hsa-miR-191-5p, hsa-miR-6778-5p, hsa-miR-939-5p,
hsa-miR-548ba, hsa-miR-4668-5p, hsa-miR-548c-3p, hsa-miR-519d-3p, hsa-miR-4263, hsa-miR-576-5p, hsa-miR-92a-3p, hsa-miR-3162-3p, hsa-miR-194-5p, hsa-miR-101-3p, hsa-miR-192-5p, hsa-miR-6786-5p, hsa-miR-511-3p, hsa-miR-570-5p, hsa-miR-920, hsa-miR-2114-5p, hsa-miR-335-5p, hsa-miR-141-3p, hsa-miR-548ai, hsa-miR-195-3p, hsa-miR-6125, hsa-miR-200a-3p, hsa-miR-548ag, hsa-miR-548an, hsa-miR-4786-5p,
hsa-miR-124-3p, hsa-miR-615-3p, hsa-miR-1301-3p, hsa-miR-20a-5p, hsa-miR-3133, hsa-miR-4669, hsa-miR-769-5p, hsa-miR-324-5p, hsa-miR-1289, hsa-miR-1183, hsa-miR-6502-3p, hsa-miR-4300, hsa-miR-21-5p, hsa-miR-519a-3p, hsa-miR-766-3p, hsa-miR-5700, hsa-miR-3117-5p, hsa-miR-4700-3p, hsa-miR-548az-5p, hsa-miR-93-5p

microRNA set: minus-end-directed organelle transport along microtubule (GO:0072385)
